Term: submandibular gland
Species: Homo sapiens
Database: TISSUES (Jensen lab), knowledge channel; confidence from 1 to 5
Description: One of the three chief, paired salivary glands, predominantly serous, lying partly above and partly below the posterior half of the base of the mandible.
Identifier: BTO:0001316
Parent terms: is a salivary gland
Aspect: BrendaTissueOBO

Genes annotated directly: confidence 4, UniProtKB-RC (8):
BPIFB1, CST4, LPO, MUC7, RPL22, SMR3B, SPRR3, ST3GAL1
